Organism: Drosophila melanogaster
Source: Alliance of Genome Resources curated wild-type expression

Genes expressed here (103):
- 14-3-3epsilon (14-3-3epsilon): (adult stage, in situ reporter)
- aop (anterior open): (adult stage, in situ reporter)
- AstA (Allatostatin A): (adult stage, immunohistochemistry) PMID:21165976
- AstA-R1 (Allatostatin A receptor 1): (adult stage, in situ reporter) PMID:24559676; (adult stage, in situ reporter) PMID:30719975; 2 more
- Bsg (Basigin): (adult stage, in situ reporter)
- CaMKII (Calcium/calmodulin-dependent protein kinase II): (adult stage, RNA in situ) PMID:10403830
- cas (castor): (adult stage, in situ reporter) PMID:11335107
- CG1640 (uncharacterized protein): (adult stage, in situ reporter)
- CG1648 (uncharacterized protein): (adult stage, in situ reporter)
- CG6983 (uncharacterized protein): (adult stage, in situ reporter)
- cno (canoe): (adult stage, in situ reporter)
- cv-c (crossveinless c): (adult stage, in situ reporter) PMID:20187142; (adult stage, in situ reporter) PMID:24559676
- DCP2 (Decapping protein 2): (adult stage, in situ reporter) PMID:23300696
- Dh31 (Diuretic hormone 31): (adult stage, in situ reporter) PMID:25455031
- Dh44 (Diuretic hormone 44): (adult stage, in situ reporter)
- dimm (dimmed): (adult stage, in situ reporter) PMID:21165976
- dlp (dally-like): (adult stage, in situ reporter)
- dnc (dunce): (adult stage, in situ reporter) PMID:28076795; (adult stage, protein expression) PMID:1848082
- Dop1R1 (Dopamine 1-like receptor 1): (adult stage, immunohistochemistry) PMID:22361394; (adult stage, immunohistochemistry) PMID:20376353; 3 more
- drk (downstream of receptor kinase): (adult stage, in situ reporter)
- drl (derailed): (adult stage, in situ reporter) PMID:9858681
- Fas2 (Fasciclin 2): (adult stage, in situ reporter)
- Fas3 (Fasciclin 3): (adult stage, in situ reporter)
- fax (failed axon connections): (adult stage, in situ reporter)
- Flo2 (Flotillin 2): (adult stage, in situ reporter)
- FMRFa (FMRFamide): (adult stage, immunohistochemistry) PMID:21165976
- fz2 (frizzled 2): (adult stage, in situ reporter)
- GABA-B-R2 (metabotropic GABA-B receptor subtype 2): (adult stage, in situ reporter) PMID:22361394; (adult stage, immunohistochemistry) PMID:22361394
- Gdi (GDP dissociation inhibitor): (adult stage, in situ reporter)
- gish (gilgamesh): (adult stage, immunohistochemistry) PMID:20826312
- hec (hector): (adult stage, in situ reporter) PMID:22140564
- HisCl1 (Histamine-gated chloride channel subunit 1): (adult stage, immunohistochemistry) PMID:16822982
- homer (homer): (adult stage, immunohistochemistry) PMID:17460067
- Hsp110 (Heat shock protein 110): (adult stage, in situ reporter)
- IA-2 (IA-2 protein tyrosine phosphatase): (adult stage, in situ reporter)
- inc (insomniac): (adult stage, in situ reporter) PMID:23055946
- Inx6 (Innexin 6): (adult stage, immunohistochemistry) PMID:21530256
- kcc (kazachoc): (adult stage, immunohistochemistry) PMID:16943550
- kuz (kuzbanian): (adult stage, in situ reporter)
- Lac (Lachesin): (adult stage, in situ reporter)
- Lamp1 (Lamp1): (adult stage, in situ reporter)
- Lkr (Leucokinin receptor): (adult stage, in situ reporter) PMID:26928065
- lncRNA:let7C (let-7 Complex): (adult stage, in situ reporter) PMID:23160410
- Mef2 (Myocyte enhancer factor 2): (adult stage, in situ reporter) PMID:18446784
- Met (Methoprene-tolerant): (adult stage, in situ reporter) PMID:28522854
- mGluR (metabotropic Glutamate Receptor): (adult stage, immunohistochemistry) PMID:22361394; (adult stage, immunohistochemistry) PMID:11536189
- Mi-2 (Mi-2): (adult stage, in situ reporter)
- Mip (Myoinhibiting peptide precursor): (adult stage, immunohistochemistry) PMID:21165976
- mir-let7 (let-7): (adult stage, in situ reporter) PMID:23160410
- NaCP60E (Na channel protein 60E): (adult stage, immunohistochemistry) PMID:12488978
- Nep2 (Neprilysin 2): (adult stage, in situ reporter)
- NPF (neuropeptide F): (adult stage, in situ reporter) PMID:21826659; (adult stage, in situ reporter) PMID:21165976; 3 more
- Npl4 (Nuclear protein localization 4): (adult stage, in situ reporter)
- orb2 (orb2): (adult stage, immunohistochemistry) PMID:21900268
- ort (ora transientless): (adult stage, immunohistochemistry) PMID:16822982; (adult stage, in situ reporter) PMID:16822982; 1 more
- Pax (Paxillin): (adult stage, in situ reporter)
- Pdcd4 (Programmed cell death 4): (adult stage, in situ reporter)
- per (period): (adult stage, in situ reporter) PMID:10842219
- Pits (Protein interacting with Ttk69 and Sin3A): (adult stage, in situ reporter)
- ple (pale): (adult stage, in situ reporter) PMID:24239353; (adult stage, in situ reporter) PMID:21206762; 2 more
- PpD3 (Protein phosphatase D3): (adult stage, in situ reporter)
- Proc (Proctolin): (adult stage, immunohistochemistry) PMID:21165976
- Rab1 (Rab1): (adult stage, in situ reporter) PMID:22844416
- Rab10 (Rab10): (adult stage, in situ reporter) PMID:22844416
- Rab11 (Rab11): (adult stage, in situ reporter) PMID:22844416
- Rab14 (Rab14): (adult stage, in situ reporter) PMID:22844416
- Rab18 (Rab18): (adult stage, in situ reporter) PMID:22844416
- Rab19 (Rab19): (adult stage, in situ reporter) PMID:22844416
- Rab2 (Rab2): (adult stage, in situ reporter) PMID:22844416
- Rab21 (Rab21): (adult stage, in situ reporter) PMID:22844416
- Rab26 (Rab26): (adult stage, in situ reporter) PMID:22844416
- Rab3 (Rab3): (adult stage, in situ reporter) PMID:22844416
- Rab30 (Rab30): (adult stage, in situ reporter) PMID:22844416
- Rab35 (Rab35): (adult stage, in situ reporter) PMID:22844416
- Rab39 (Rab39): (adult stage, in situ reporter) PMID:22844416
- Rab4 (Rab4): (adult stage, in situ reporter) PMID:22844416
- Rab5 (Rab5): (adult stage, in situ reporter) PMID:22844416
- Rab6 (Rab6): (adult stage, in situ reporter) PMID:22844416
- Rab7 (Rab7): (adult stage, in situ reporter) PMID:22844416
- Rab8 (Rab8): (adult stage, in situ reporter) PMID:22844416
- RabX1 (RabX1): (adult stage, in situ reporter) PMID:22844416
- RabX4 (RabX4): (adult stage, in situ reporter) PMID:22844416
- RabX6 (RabX6): (adult stage, in situ reporter) PMID:22844416
- Rdl (Resistant to dieldrin): (adult stage, immunohistochemistry) PMID:18093529
- robo1 (roundabout 1): (adult stage, immunohistochemistry) PMID:18215236
- scny (scrawny): (adult stage, in situ reporter)
- scrib (scribble): (adult stage, in situ reporter) PMID:27263975; (adult stage, immunohistochemistry) PMID:27263975
- SIFa (SIFamide): (adult stage, immunohistochemistry) PMID:21165976
- Slob (Slowpoke binding protein): (adult stage, in situ reporter) PMID:24133277
- smash (smallish): (adult stage, in situ reporter)
- sNPF (short neuropeptide F precursor): (adult stage, immunohistochemistry) PMID:21165976; (adult stage, in situ reporter) PMID:18803813; 3 more
- sNPF-R (short neuropeptide F receptor): (adult stage, in situ reporter) PMID:22361394
- Tbh (Tyramine beta hydroxylase): (adult stage, immunohistochemistry) PMID:19160504
- Tdc2 (Tyrosine decarboxylase 2): (adult stage, in situ reporter) PMID:21165976
- Tk (Tachykinin): (adult stage, immunohistochemistry) PMID:21165976
- TkR99D (Tachykinin-like receptor at 99D): (adult stage, immunohistochemistry) PMID:16193493
- Tm1 (Tropomyosin 1): (adult stage, in situ reporter)
- TrpA1 (Transient receptor potential cation channel A1): (adult stage, in situ reporter) PMID:24367706
- TyrRII (Tyramine receptor II): (adult stage, in situ reporter) PMID:25743690
- VGAT (Vesicular GABA Transporter): (adult stage, immunohistochemistry) PMID:20435823
- VGlut (Vesicular glutamate transporter): (adult stage, immunohistochemistry) PMID:18302156; (adult stage, in situ reporter) PMID:22361394; 1 more
- Vha55 (Vacuolar H[+]-ATPase 55kD subunit): (adult stage, in situ reporter)
- Vmat (Vesicular monoamine transporter): (pharate adult stage, immunohistochemistry) PMID:16189511

Further genes annotated to more specific terms (6):
- hth (homothorax)
- Swip-1 (Swiprosin-1)
- CtsF (Cathepsin F)
- Sytbeta (Synaptotagmin beta)
- CG32066 (uncharacterized protein)
- gce (germ cell-expressed bHLH-PAS)

Structure: fan-shaped body
The largest synaptic neuropil domain of the adult central complex, located posterior to the ellipsoid body and anterior to the protocerebral bridge (Hanesch et al., 1989; Wolff et al., 2015). The fan-shaped body is composed of a rough 2-dimensional grid of layers and columns (Hanesch et al., 1989; Wolff et al., 2015; Hulse et al., 2021). Eight horizontal layers, numbered bottom to top, form a fan shape and can be divided into vertical columns (sometimes called staves, slices or segments) (Ito et al., 2014; Wolff et al., 2015). An additional, much narrower, 9th layer, which lacks a columnar organization, sits dorsal to layer 8 (Wolff et al., 2015). The number of columns varies for different neuronal types (Scheffer et al., 2020).
Identifier: FBbt:00003679
Synonyms: fan shaped body; FB; fb
Parent terms: is a synaptic neuropil domain; part of central body
Child terms with annotated genes: fan-shaped body layer (10); adult dorsal fan-shaped body (6); adult ventral fan-shaped body (1)
